microRNA set: P05913 Enkephalin release
Species: Rattus norvegicus
Database: miEAA, miRWalk Pathways mature

microRNAs (1):
- rno-miR-290
